EP300 (EP300 lysine acetyltransferase) (part 4 of 5)
Homo sapiens, TFLink, small- and large-scale evidence

Targets, continued:
GNRH1, NRSN2, PIP4K2C, MAP1S, TMEM97, AMOT, RREB1, MN1, PSMB1, C1GALT1C1L, RPL35A, TSPAN12, ARHGAP36, LY86, NIPSNAP1, TMEM14C, CDK17, RASGEF1B, PPIL3, PCBP3, SREBF1, UAP1L1, DHX36, WFDC3, NCAPD2,
TRAF3IP2, PIBF1, CALHM3, BTN2A2, MCM3, HDGF, COX14, RSL1D1, CHST4, FOXRED1, TEDC2, TP53TG5, WWTR1, ENPP7, CENPB, LINGO3, CD177, DRICH1, ABHD12B, CLPP, SI, DEPTOR, TMEM237, TTLL10, RIPPLY2,
RBFOX1, ZNF878, MACROH2A1, TRPM6, SAA4, CCR7, ZFP42, SLC25A17, RIIAD1, GOT2, MYBPC1, HSPB3, ISG20L2, EIF2B2, RAPH1, CCS, CRK, DPY19L1, MAPRE1, IGHV3-23, AUH, TKFC, ARAP2, STIMATE-MUSTN1, TRIM27,
CLDN9, BLMH, WNT2, MTHFD2, TRAJ29, ST13, POLE, BUD23, DYNC2I1, THRB, ACAA2, RHOT1, NUP85, EID2B, VPREB3, CHAD, ZMYM6, PHKA1, ACTR1B, NHS, SCEL, KBTBD6, AGPAT1, NCR1, COMMD3,
HSBP1L1, CLCA4, ARAP3, MORC3, GDAP1L1, CCDC47, GAL3ST1, ENAM, MEX3D, SMARCB1, GRTP1, GPR15LG, LIPG, AHR, UNC50, C19orf53, GPR6, DDB1, SEH1L, UNC93A, STEAP3, RAB3IP, SDCBP, CALCOCO1, TENT5C,
PLA1A, CCDC93, E2F8, DPYSL3, MLST8, GABRP, C1orf87, FYB1, C19orf33, GH2, HECTD4, AP3M2, GLI1, FXR1, VEPH1, PIK3R4, SLURP1, ASS1, TMPRSS9, ENG, C3orf18, C1orf94, ZMYND12, INO80C, UAP1,
ACSM2B, ANKS6, DEPP1, CTCF, HIF1AN, RPRD2, ZNF732, POLR2K, TRBC2, ADCY6, TLCD5, NCKAP5L, C7orf57, COL6A6, CLNS1A, AKIRIN1, LONP2, TAS1R3, IGKC, FASTKD4, HYLS1, MIPOL1, AP3D1, TMEM245, RPL11,
CFAP44, MTNAP1, STOML3, UBE2C, BMPR1B, TATDN3, ERICH3, NRGN, AMELX, CCDC90B, MORC1, AVL9, DNAI3, ODAD4, SLC6A18, FANCG, GNB4, VPS9D1, GPR61, SPATS1, INPP5K, KIAA1958, NEDD8-MDP1, SSH1, SNAP29,
NFE2, MYL11, COL5A3, ETV6, SOBP, MS4A14, SDC1, SLC25A32, STAP1, UTP11, MYO5B, VMO1, KRTCAP3, TYW2, NUP93, FAM227A, DBR1, TMEM98, CD79B, GTF2H5, C1orf167, KLC4, RELL1, CTSK, NR4A2,
SLC39A12, TDRD1, CPLANE1, SLC16A11, BRINP1, STK4, SETD7, PPP6R3, SSX5, ERAP2, RADX, KBTBD3, RPL14, STX17, GLIPR1L2, CHUK, TRPV1, PAFAH2, DHRS9, HAUS8, CFAP410, RBM26, ST3GAL2, CYB5D1, PKN1,
JUNB, RBM3, NEUROD1, IGKV4-1, ATP6AP1L, MEF2B, ZNF132, GDF9, SLC2A2, FAF1, NELFE, SNRPC, PLEKHB1, CA7, PPARA, TNPO1, EPAS1, HYI, SLC2A11, DAB1, HOXB13, IFITM10, DDOST, RPUSD4, ENOSF1,
SLC7A3, MYBBP1A, COX5B, LRRC24, NES, TRIM47, HOXA11, CFAP69, DHX38, ZNF75A, CLN3, CACNG7, AHI1, PEX10, PEX13, ARLN, MAGEA12, BPNT1, HJURP, TRBJ2-7, ZFAND6, DEK, TEP1, HOPX, FANCD2OS,
BACH1, SPO11, IRAG2, ANXA13, TVP23B, HIVEP1, NHLRC4, MTSS1, PLA2G4D, SLC52A1, HPS3, MPP4, LXN, OTULIN, TP53, ECEL1, CSRNP1, MDGA1, LRBA, CTNNBL1, ANAPC2, ADIPOR2, ZFTRAF1, CCZ1, MXRA8,
CYP4X1, ZNF844, ATP1B2, TRIP13, NIPAL3, ZNF101, TRPM1, ULK1, ALDH3B2, XTBD1, CYP2E1, CYP4F8, JPH3, P4HA1, ELMOD1, SAP130, SLC5A11, SATL1, HSF2, GABRG3, RHBDF1, ABCA12, TSPAN13, CDCA5, GLRA1,
OR8G5, RBMX2, TRPC4AP, ABCB7, GGA2, SLC31A1, TRIM6-TRIM34, MPPED1, RNF216, CMSS1, ACTR8, PNLIPRP3, MLKL, WDR35, ABCC1, LMBR1, MUC13, MNS1, PDE5A, KIF13A, ALKBH4, UNC119, FGR, KCNJ3, C3AR1,
MLLT10, PARP12, SLTM, DGKG, MOCOS, GAB3, RBM41, MPDZ, PHLPP2, BAHCC1, ZNF747, IGSF9, FAS, MINPP1, TBC1D2, TBX10, ICAM3, HAPLN4, NDUFV2, TRBV16, CDC14A, DPF2, KCNK3, DNHD1, CCDC127,
BMP2K, MALL, DNASE1, RBM4, RPE65, LONRF1, PRMT2IP, GTF2A2, SMIM33, LAPTM5, CYP4F3, MUC6, ZNF718, PPM1E, DENND2A, ONECUT1, VPS18, MESP2, TRAJ16, POU2AF2, LARP1, COMT, IMPACT, IGLV1-44, AMOTL1,
OXSR1, SGTB, PLEKHA6, BICRA, FOXC2, CXCL16, CYTH4, PRAF2, TENT4A, PFN1, EVX2, KLHL13, CAPG, ADGRF2P, ZC3H12B, RSPH4A, ZC4H2, METTL3, AMDHD2, UBOX5, ICA1, SNX9, ZNF594, ERMN, FSCN1,
DSCR4, ERI2, ADSS2, TNNI3K, CLDN14, SLC38A6, GCA, MT-ND5, PACC1, LINGO1, BPIFB4, SPI1, GLT1D1, RBAK-RBAKDN, ARRDC4, RNF11, INHBE, GSTA1, PLEKHO1, PRRG4, PRR4, SPPL2A, TRHDE, PCP4L1, VWF,
SMYD1, INSR, ANKRD2, FOXE3, BCL3, HBG2, ZNF740, MRGPRX4, GPR137B, MEIKIN, OSCAR, FRYL, PARN, RINT1, PRPF3, FAM168A, TNFAIP6, CHRNB2, SCN1B, LY6E, CTU2, ZNF280B, PAOX, NAA40, SLC15A4,
ZNF155, TRIM65, PEX19, HMGXB3, ZNF276, GRIP2, CTPS2, SLX4IP, RBBP5, FAM222A, GPR84, HSPA12A, LRRC17, PREX1, ZNF394, CLOCK, SPA17, CLCN1, GUCA2A, STS, PELI1, IGSF8, SHC2, H4C7, ZNF836,
APBB2, ADRA2C, CRYBB1, CIMIP2C, LGALS3BP, KIF14, STX1B, RERE, CSNK2A2, GFUS, TREML1, TRAF2, WDR86, CDH5, SRD5A2, RITA1, GNS, CA10, MXD3, DNAJC3, SS18L1, ABCB6, PUDP, MBD4, FGD3,
ACYP1, UBL4A, H3-5, ETS1, NT5DC4, EPOP, DRC2, NRXN2, CTIF, NTNG1, OR9G1, FAM76A, MYO9A, POF1B, SPTSSB, GLI2, SPAM1, VAX2, SRRM3, TCF7, PUS7, KATNIP, COX18, UCK2, TRPC1,
TIMM17B, SIPA1, DHDH, SCAP, LRRC55, MAGEB2, PRCD, PTPRF, NFE2L3, STARD6, PDLIM4, NME5, VAPA, RHOBTB2, GYG1, ACTR3, MEAF6, HOOK3, SLC2A13, MRPS18B, HIGD1B, OR2A12, PRAG1, ALDH1L1, TRHR,
STON2, PDZD4, TNNI1, MRPL10, ZNF329, MAP3K9, UQCRHL, C11orf97, GALNT1, BSPRY, DKC1, CRTC2, MTG2, CARMIL2, FUCA2, PRXL2A, OSBPL8, ENO2, PI16, DNAAF6, IFNAR2, LMO7DN, ZW10, RRP15, PABPC5,
ZNF318, KIZ, ELK3, PAK1, LHX2, LGMN, RASL11A, INHBB, PLCXD1, EML2, CCT4, OR4S2, OLIG2, SKA1, CHMP2B, LYG1, FGFR4, HLA-DMB, LAYN, MEIG1, TMEM8B, MAP2K4, PTGES2, DNAH14, KLHL41,
NHLRC2, ZNF335, UBA2, HCCS, PNPLA8, IPO7, FCRLB, C14orf132, ZNF500, CCDC82, NEUROG3, ETV4, SPEG, ZFHX4, PLCD1, ENTPD4, SARS2, CSMD1, FASTKD2, KLRC2, HCN1, SAP30, VGLL2, ENTPD6, SUV39H1,
MEF2A, GSN, LCOR, PPP1R3E, IL37, VSIG10L, NEUROG1, POU6F1, RBM18, NDUFS5, OR6C6, SNRNP48, ILK, TUBA4A, ZNF331, ATXN7L1, ANKRD40CL, CLECL1, LIMD2, SYNDIG1L, HBQ1, OIT3, IQGAP2, TM4SF5, GALNT3,
TMEM270, STOX2, CEND1, KYAT3, NDUFB8, MACROH2A2, PAH, CTTNBP2NL, CASK, UMODL1, CREB3L3, RHD, NCLN, ATP6V1H, MRGPRX1, DZIP1, ZRANB3, LYRM4, BRF1, TRMT2B, KHDC4, FAM131C, PLEKHG5, CEP19, DIRAS1,
PEX3, UGT1A7, GDNF, NOL6, MACROD2, RNFT1, DERL3, H2BC21, GIPC2, SLC35E2B, TSHZ2, PKN3, IL18RAP, TIMM10, FAM193B, LMX1A, CLINT1, SAMD12, SLC75A1, SSTR5, GML, DYNC2LI1, EID3, ERN2, RTF1,
OPTC, NXPH1, FGG, ZNF320, SNAP47, ACSS1, FEZ2, KIF21B, ARHGEF18, MARCHF5, KHDRBS3, ZSCAN1, ZRANB2, LPXN, ZSWIM8, DCAF16, OR1A2, GLUL, MAGI2, TEX53, BUB1, CCDC9B, PREX2, USP28, HSF5,
ACTR6, REL, PRKG2, UBE2F, CA5A, PIGY, ASTN1, IL7, NKAIN2, PLEKHA3, SLC16A6, RPF2, AKT2, CYP3A43, ENTPD5, SHISA8, PPDPFL, CYBA, TSC1, EPN2, CDHR5, SORBS1, TRAJ10, TAFAZZIN, TG,
ESAM, NICN1, ZNF33B, PRC1, CDC42BPB, UBE2L3, CBLN1, MKRN2OS, SPHKAP, HIBCH, B9D2, SGSM1, RFXAP, PCMTD1, NAPRT, SLC31A2, SYNCRIP, TRIM61, PDGFRA, LRP2BP, FABP5, SLAMF9, CR1L, PYHIN1, HAVCR1,
C22orf31, SPATA4, SLC36A4, ARSB, ARID3C, FUZ, MED8, RPRD1A, SCCPDH, HMCES, PGD, TRPV6, ZNF222, PLCE1, ANXA11, TTC14, KLK14, PARD6B, FKBP5, ZFP41, LRRC58, THEM6, PID1, TRAV10, KMT5C,
MXI1, CRYZ, RABGGTB, PMFBP1, PYCR1, CFH, TNNT1, CTXN3, SMC1A, BCL7A, LEPROTL1, TNN, ISCA1, PLA2G7, SLC35A4, ATG10, CCKBR, PPARG, KRT17, DGKE, KCTD14, NDUFA7, ARV1, PABPC1, H4C1,
BNIP5, CRYBA2, GTF2B, VPS26C, C11orf98, ZFAND3, CCL22, RSPO2, MLNR, NCBP2L, ADAMTS12, LCLAT1, NRF1, TRAF6, SSTR4, PLPP3, RGMA, L3HYPDH, CD59, SMIM23, TMEM165, RP9, ELOC, CDT1, LRRTM3,
ATP11B, HEATR4, CCNL1, BRAP, TRAJ40, HSPD1, SVOPL, SCAF11, CAST, TCEA2, GCM2, YY2, EGFL7, ZNF837, DHPS, PITX1, ZNF703, SULT1C3, SLCO1B7, LDLRAD3, PRPF18, ENPP2, C1QTNF3-AMACR, RNF13, CNNM4,
QTMAN, ADGRA3, OR5P3, NTN4, ABHD5, MLN, HSPG2, OR13F1, DOLK, PSPN, FHL3, HRC, C2orf68, MUSTN1, COL16A1, TMED4, SPRTN, GTF2H2C, DENND2D, GRB14, IL1RN, GIMAP2, DCPH1, BCL2L1, CCL11,
NFASC, NDUFA2, MAP4, TMEM221, TMBIM6, NDUFA6, ELMOD2, KLHDC4, DNLZ, ANAPC13, FERRY3, HPSE, KNTC1, NKX2-6, HIRA, CXCR3, ATP5F1B, SIGLEC5, ARRDC3, MYO1D, MAST1, AGL, KAT6B, SAV1, PSAP,
H2BC3, KLHL42, ENDOG, TTYH2, MTHFSD, WIPI2, DMAC2L, SPATC1, TRIM16, SIRT6, ZNF219, PUM3, DDHD2, MINK1, TMEM201, GPAM, GTPBP1, MAP3K1, KNSTRN, KRTAP1-5, BCCIP, BIRC2, ZDHHC18, MYEF2, MZT2A,
SLC7A1, PNMA8B, OR5H15, CC2D2A, PIGZ, KDM4B, LCE1A, ZNF839, CELSR2, DNAAF3, NOS3, SHF, SNX10, NDUFAF8, SPRR2A, KPNA1, TMEM213, GALR3, SEC23B, SPART, DLEC1, SPTB, LSR, ZNF501, ZZZ3,
EFHC2, ACKR2, NSUN7, NUMBL, PPP2R2B, UBE2I, RPS26, KCNH6, HSPA4, ZNF575, NUP210L, ITGB3BP, OR1E1, GLRA2, COL6A5, CYB561D1, RNGTT, BRPF1, GPC1, SLC37A2, CNTF, SMIM2, CDKL3, TMEM86B, ADARB1,
WNT1, LAIR2, MTG1, DNAJB2, CDS1, TSPAN10, IGHE, RIC8B, CHP1, MTUS1, UBTD2, PAIP1, PNMA8C, SPPL3, KDELR1, IGLV2-33, CFAP418, HSD17B4, INSYN1, CYP1A1, NEU1, MLYCD, SOX17, CCDC97, TRMT10B,
ADGRE5, ABTB2, GCNT3, ZNF2, ITK, RPUSD3, ZNF133, AVEN, UBXN6, GIT2, RPL36, EMSY, HSCB, DCUN1D2, ASXL1, LGALS9C, GNB1, ZNF605, CT55, TINCR, ITPKC, NELFCD, DLK2, MTURN, PURG,
INKA2, MYOM3, OR2A2, SPINK13, SZRD1, B3GNT7, ZNF692, ACAP3, TPRG1, PTPRE, NYNRIN, CELF6, CIBAR2, ST3GAL4, LAMP3, FZD3, LCE3D, SLC30A10, SLC35E1, CKAP2, FIZ1, KIF1A, LRCH1, NDUFAF3, FBXL20,
CDC25B, COTL1, AGMAT, CDC42BPA, IRS4, TDRD7, GGH, LRRK1, POM121C, RIPK3, ZNF354A, MAEA, BMS1, TIGD1, MYMX, FLJ20019, EPHA8, KIF21A, ELP3, TACR3, SPAG8, FAM240B, SECISBP2, SCUBE1, IFNA2,
STRN3, ARPC5, TLCD3B, MIS18BP1, HOGA1, P4HA3, RGS8, SCIN, ZNF333, CDCA7L, VWC2L, MEOX1, HAS3, GRB10, TBC1D26, PAAT, HEXD, RPAIN, FAR2, FAM3C, BLZF1, LHFPL6, FOXA3, SH3BP5L, ZMYM1,
ZNF738, AHSG, SESTD1, EXD1, SLC12A4, CPNE2, CD300LF, CCDC172, NELFB, SUSD2, PXK, RORB, ZBTB7C, SUN1, CDC42SE2, CGA, RHOC, QRICH2, NEK8, CASKIN1, CSTPP1, TLK1, TEKT4, FKSG54, NCS1,
HMCN1, CEP170, RBP4, CACNG1, SLA, OR10W1, SULT2B1, SPIRE2, TIMP1, PHKA2, PPP4R1, COL28A1, GPR15, LARP7, CHST12, DDX52, SRRM4, MATN4, TMEM272, RUSC1, RFC3, NICOL1, LINC03040, RBM20, ZNF511,
C1orf21, PKP4, IMPA2, BAZ1B, OR8D1, KCNS2, C1S, UTS2B, TMEM184B, PRLHR, SAXO5, UQCRQ, KLHL12, PACSIN3, VPS4B, DMRTA1, CORO2B, CAMTA1, IPO5, ALG10B, EDDM3B, TEX264, LRRN2, PTPRM, MAP3K7,
TSSK4, ZNF792, KCTD7, DEPDC1B, SGPP1, VSTM4, SULT1C2, ZNF664, ARHGAP20, PCSK1N, EEF1AKMT2, PLEKHO2, GPRC5C, KIF13B, UBAP2, GDF7, XAB2, GOSR1, ALG12, NT5C3A, ATL1, GAD2, PDHB, SIPA1L3, HSF4,
CD151, MIP, KIF2A, PLCD4, B4GALT6, YY1AP1, PNO1, MX1, SPTLC2, RELA, SLC16A2, CABP1, PCDHB7, ATP6AP2, IGLV1-40, CYP27A1, TMOD2, ZNF610, RHBDD3, SMPD1, GALNTL6, IL10RA, CRYZL1, SLC25A10, SLC35E2A,
TSEN34, TGFB1I1, TMEM220, VAMP2, MFSD12, IGF2, SCO1, FIBIN, NRXN1, LSM10, LY9, PPFIBP1, JAZF1, C19orf48P, TFAP2B, PTH2, ERVV-2, ESRRG, SP7, CGRRF1, IL23A, CHMP3, TALDO1, CYB5R1, PCDHA12,
METRNL, ERCC6L, TAF6L, CDCA3, PAMR1, CLDN3, TMSB10, NR5A1, BAZ2B, MEPCE, THAP2, ZC3H11D, IGLV4-3, ASF1B, MAGEL2, FEZF1, HRK, KCNB1, SMIM10, MRPL33, NUFIP1, TMEM216, WSB1, FAM24B, PAM16,
METTL23, TRAK1, COX7B, MORN1, CCDC80, OGDH, PFAS, SPTLC1, BPTF, FARP2, S100P, FOXN2, PRDM2, MMP24OS, EXOC6B, CEP162, TRPV5, TRPC4, COX8A, GTF2H3, TM4SF1, MED6, RPGR, LMAN2, FAM114A1,
DGAT2, ARHGAP12, ANG, FBXW8, OLIG1, IDI2, CACNB4, PTER, ZCCHC17, OR5B12, LAT, SEL1L, ACTB, TSEN15, REEP3, TUBB4B, ATP13A1, XYLT1, RORA, MRFAP1L1, GLMP, ZNF676, TRIM36, GAA, ZBTB2,
UNK, CAPN9, KMO, CALML4, AP2B1, XBP1, GAL, INPP4B, CHRNB1, TRUB1, KANSL1L, SEC22A, IL3, EPHA10, STXBP2, TRAM2, MOS, WDR70, SMIM43, KRTAP10-10, TXNDC15, CCNH, GPR42, PGA5, MND1,
ZNF154, ZFAND5, LGALS14, LIMS1, ARHGAP1, IMPA1, PTPN6, NBPF3, PTGER1, SLFN12, RNF7, FGGY, CDK9, IFI35, RHOF, CD68, LCN15, CAPN12, CATSPERG, SYT5, AREL1, ZNF256, ATAD1, MATN1, KIAA1549L,
CEACAM19, DHRS4, PTPRQ, LARP4, FTL, RPL30, RANBP10, TIMM23, ATG7, TTC5, IFT88, CRACD, TBL1X, RSPH14, ATP6V1C1, SYCE1, ANKRD20A8P, STAU2, UBTD1, APOBEC3B, RNASEH2A, GADD45G, NOP10, MCUB, HBS1L,
ESR1, CIAO2B, EFCAB7, GPR160, CCDC28B, ERLIN1, MED23, B3GNT8, TEX36, SAMD7, CALCRL, GPD2, DUSP26, TMEM160, ADAM9, GNG7, VWA1, GJB6, KLHL29, SFXN5, LINC03042, SLC5A7, ITPKA, SLX9, CEBPE,
SMIM14, USP44, TSPAN8, DMC1, OR51D1, PRIMPOL, PAPSS1, LIN28A, EVX1, ARHGAP10, SLC2A1, SAMD9, PPP1R12A, TMEM33, DAG1, C2, ZNF284, FCRL2, LOC112694756, FCRL4, POP4, LDAH, APOBEC2, ZNF514, NTN3,
SACK1H, NCOA4, PSMD13, TSPAN11, KIFC1, MPC1, MDP1, UBAC1, GATD3, ESCO1, SEC23IP, COA6, AGFG1, TNFAIP2, ITGA2B, PHF20, SPATA31G1, SLC49A4, FCAR, RTL8A, CELF1, MAPK8IP2, RIPPLY1, CPNE1, ZNF195,
WSB2, PDHA2, C3orf38, ANKRD40, GFRA2, SYDE1, PGGHG, MFNG, DUSP3, EYA4, PPM1A, HGF, IREB2, PLIN1, ATG13, SWAP70, SMIM35, SH3YL1, FBXO15, MRTFB, DPP7, IKBKE, MIF4GD, ADH7, TLR2,
DUSP4, PLEKHF2, MSANTD3, BSND, FBXO16, PHB1, TRIM3, GLS2, SMPDL3A, IFT80, COQ7, SNX19, FNTB, NPS, C9orf40, TRAJ39, NAGS, MTMR10, PDE10A, ABCC11, INTS2, ZNF587, ADGRD2, PDE1A, FBXO39,
SNX6, CCDC61, VWA8, ZNF239, USP12, ALK, CFAP161, KIAA0586, KLHL23, KRT26, RNF20, GPR85, SNX4, SPEN, LMO7, VPS54, AKR1B10, HABP2, LILRA2, GNAT2, ZFPL1, ATP4A, CAPRIN2, CALHM6, C1D,
SLC8A1, SMIM15, SSU72L6, REXO5, FOXR1, NLE1, CD3G, HOXA2, DNAJC5, NOTCH2, UCHL5, GTPBP4, S1PR2, ZC3HAV1, NR1I2, EIF5B, TBL1XR1, TSHR, SAYSD1, RAB9A, RBP7, LY75, PANX2, UBE2F-SCLY, ZNF212,
TANGO2, GUCY1B1, RPS6KC1, CYP2W1, KCTD8, TP53BP1, EIF4B, SIX1, NSD1, CEACAM1, ESRP1, SERPINH1, STAMBPL1, GINM1, WDR74, CDK20, PSMD7, ZBTB10, VCP, DDX5, MBLAC1, GRM2, LMTK1, PRR16, ITGB1BP2,
RAD52, B3GNT2, MINDY3, IFT140, CAPRIN1, CTRB1, POGLUT1, COPA, MTCL1, CHEK1, THRA, HDGFL2, POLA2, G3BP2, VSTM2B, P3H4, CERS4, TM6SF2, NAP1L2, H2BC26, HEMGN, ASZ1, RMDN2, OR4C5, ARX,
QPCT, CYP4V2, TRIM14, PLD1, HOOK1, RELN, SCRT1, SRCAP, NEMP1, DNAJA2, EHMT1, THUMPD1, CCDC88B, WBP11, LPAR6, WFIKKN2, DCAF8, SLC25A38, SLC26A8, COL25A1, EMID1, CTH, SLCO6A1, CYBC1, MED11,
ARSA, KCNJ13, TNRC6B, ZFP37, PES1, CRIP1, RNF130, ZDHHC19, RIPPLY3, ATL2, KCTD15, SUPT20H, NUDT10, MRO, ARMCX4, LCNL1, DLGAP4, SH3RF1, PHF24, ODAD2, COPS7A, VPS37A, USP6, KYNU, CD1C,
GATM, PRKAR2A, KCNB2, PDE4A, WNT11, JTB, NFKBIZ, C5orf52, TPRA1, DNPEP, CDH2, PRPSAP1, HESX1, CXCL12, ILDR2, COL26A1, STARD3NL, SPATS2, PAQR3, GHITM, TOMM7, SEMA4C, H2BC14, LEAP2, TAP2,
HRAS, RANBP3L, C6orf136, IGF2BP1, PIH1D2, TRBV9, PACRG, TUBG2, TMC4, DECR2, SLAIN2, TTLL1, HTR3D, ZNF286B, SLC25A36, NIBAN3, PAQR8, CACNG5, SLC10A3, RSU1, SS18, SUN3, OR51I1, IRX2, LPCAT4,
RNF169, ADM5, RPL22L1, PPM1F, SLC18A2, CAPNS2, CYFIP2, MARS1, CAVIN2, PCED1A, HSPE1, DHH, NR0B1, TOR4A, OARD1, GALNT11, KAT2B, MISP, CFL1, SPINK4, ULK3, C1QTNF6, BOLA3, OSGIN1, TEPSIN,
FBN1, ZNF691, IDE, ZNF804B, MCM2, MAPK7, OAZ1, MSI2, CDCP1, EPS8L3, SLC26A2, ALB, DOK5, SBNO1, GADL1, SLC12A2, P4HA2, TRBV23-1, CUL2, IZUMO1, CEP295, DCLRE1A, KRTAP19-5, CSMD3, CCAR1,
RGR, SLC60A1, LRRC75B, CPEB3, SP140, ADISSP, KBTBD11, NEDD1, SERPINA11, CYP26C1, FDFT1, ASGR2, OR13C5, UTS2, SNRPD2, HMGB3, QSOX1, RRM2, ZNF485, ZWINT, HRH2, OTX1, DUS2, RPL39L, PCNT,
PARP4, ZNF585B, GNL3L, CD163, SRGAP2B, GPRC5A, KNDC1, CXCL2, RDH16, ZNF436, TRNP1, CCDC32, ECE1, OR10J5, MANBA, DNAJB9, NPHS2, CDC16, SLC16A1, RPL3L, KIFC2, DRAP1, RCL1, CDC20B, B9D1,
RXFP3, MIA, ZSCAN25, UST, OR6J1, PDCL, SPTA1, SIGLEC9, FRA10AC1, HLA-C, KIAA1210, MGLL, TRBJ1-3, ERGIC3, POLDIP2, PEBP4, LRRC31, KLK12, CLCF1, PYDC1, NXPE3, ZFYVE27, MYO7A, GPR21, DCAF10,
TBC1D17, CIMIP5, CNTN4, WNT9A, PTCHD4, IGF2BP2, DYNLT2B, ARMH3, LMCD1, LDHC, PCTP, RUFY4, PROP1, TOMM34, HSPA12B, ZNF479, CHGA, IGHV3-15, GATAD2A, MT1E, MAP9, CAPS2, PARP9, SLC16A12, CD6,
ANK3, XRN2, PCCA, ARF6, ESS2, GDF6, R3HDM4, VMAC, TRIM13, IGHV1-18, HM13, INO80, C9orf85, POLR3GL, CST9, FADS1, PCDHGB2, SNAPC3, SERPINA10, SCOC, PITPNM3, ALPK2, KRT34, KPNA4, COL3A1,
FOLR3, PRKAB2, SYT9, FAM3A, DNPH1, STEAP1, ZCCHC9, SNRNP35, SATB1, TXNDC17, TTC7A, NFIC, SEC24D, MANEAL, LHX6, KLHL26, LRRC14B, LDHB, DDX25, BRINP3, PURA, TP53RK, SLC35A5, AIFM1, R3HDM1,
GPRIN2, UBE2B, ZNF518A, FEM1C, CLDN24, OR6B2, SNX21, DMWD, DIRAS2, UPF1, HMGA1, NCOA5, BATF3, WDR48, FGFBP3, SEC61A2, ODAPH, TMCC3, FFAR4, UGT3A1, CTDP1, MRTFA, LYPD8, MIA3, IP6K2,
C19orf81, PHF6, FANCB, GOLGA6A, UBIAD1, BRINP2, CENPO, ABHD2, PRICKLE4, B3GLCT, RPS21, MYBPHL, PPP3R1, PRSS33, CBS, C9orf78, HPCAL1, JADE2, RLF, MALSU1, PSMA5, CHRNG, SPX, BCL6, SPARC,
SEC14L4, PTGER4, SLC60A2, PPCS, NUP155, LIPH, PDCD7, VAPB, SH3BP4, TTC38, CPSF7, LHX1, CASC3, PTK2, DCAF17, TPX2, ZNF233, SFT2D3, COX4I2, SYNGAP1, C4orf17, PPP1R2, IBA57, MAP1A, GALNT2,
SLC22A12, THAP3, LTO1, AASS, RNASEH1, C3orf36, SLC9B2, PLEKHF1, PASD1, CDYL2, RFX2, NANS, ATP6V1E2, SERPINA4, C16orf54, RAB34, SUGT1, HSDL1, N4BP2, ZNF37A, IYD, CDK7, GRPEL2, SMCO1, H2BC15,
ZPBP, DNM2, GANC, KRTDAP, KCNT1, ZNF665, USP18, U2AF1, TTC9B, MRTO4, PTH2R, LARGE2, CHCHD7, MRPL2, PTF1A, PPM1G, SMCR8, FARS2, MTFP1, CEP55, NUS1, PTGDR2, ZFYVE28, FKBP2, UHRF1,
POLB, KRTAP9-6, DNAAF11, GINS4, THAP7, ATAD3C, SCIMP, ARL5A, ZNF248, CBARP, OGFOD3, MZF1, APOD, PRPF40B, ATG4A, ADCK2, TRIOBP, MORF4L1, SPACA4, QPRT, ZNF626, IL31RA, ATP6V1F, OLA1, DSCC1,
ATP7A, GCG, MAB21L1, CFAP96, TCP11, BCAT1, KCTD16, DRAM2, C9orf50, VPS4A, TMEM45A, C17orf67, CCDC85A, FAM81B, ADAMTS19, CPAP, TRARG1, NOLC1, NLRP2, MCL1, APEH, CLDND1, ACTL6B, RTP2, DZIP1L,
MAN1A1, PPP1R42, CBX1, TBC1D3H, ACMSD, ZNF776, DPF3, RPS6KB2, USO1, VTI1B, ABHD17C, GPATCH1, ZNF471, SDHAF1, KRT13, PIWIL1, RAPGEFL1, KRT73, RNF182, KRT78, KCNE5, TROAP, MRGPRX2, TACR2, ZNF487,
PLPP2, TUBE1, ARL3, DPPA5, ARID5B, ESRRA, ANKRD7, PMEPA1, PHLDA2, CACNA1D, MT1A, TRPM2, MAP4K3, TTC1, IZUMO3, PRR14, LTBP1, ZNF439, ZNF343, CASP12, PRCC, NSF, EHHADH, ZNF827, PIGM,
UBE2N, CPT1C, KATNB1, C11orf91, H2BC11, MAP2K1, KDM6B, FBXO25, ATRN, GRIK1, GHSR, TXK, MEIOC, GABRG2, OLFM1, CA6, DEDD2, PLVAP, CEP250, STAMBP, HDAC2, HDHD3, RPL38, FAM177A1, RECK,
FRG1, TAGLN2, AMT, NIPSNAP3A, IL24, LY6L, NREP, VWA5B2, NAXE, JMJD7, MYG1, KRT5, HTR5A, HPSE2, EMP1, AQP11, ANKRD9, MOXD1, LRPPRC, ZNF93, SPRED3, TMTC2, SHOC2, ABCF3, CASP10,
SCFD2, MTRR, ACADSB, ADAD1, ERBB3, STRA6, GPX4, FAM171A1, HDX, KCNG3, MRPL39, PDE1C, NHSL3, ZNHIT2, RHBDD1, CREB5, DYNLT1, RNF123, P2RY14, BLOC1S5, ALG14, EPPK1, KRTAP19-1, GSTM2, POLN,
PTGS2, TMEM40, POLR1D, SYT11, CPHXL, BTG1, LPGAT1, FBN2, DDX60, GSTT4, ZNF34, COX16, WDR33, CEP152, HAUS1, OPTN, CFAP91, BACH2, RNF145, GPATCH4, CENPV, PHACTR1, SUV39H2, ABLIM1, SPAG5,
ZBED6, TMEM74, TMEM130, CEP89, PJA2, ZNF148, ZDHHC23, PCDHB10, CDX1, CNTN6, MAPK12, CCDC27, SLC24A3, GALNT16, INPP5J, NDUFA3, PLIN4, LTB4R, TRAV12-1, SRPK3, ANKZF1, ZNF717, ZBED1, COL10A1, ARHGEF15,
DYNLL1, IPCEF1, DPYS, CYP2C8, PAGE1, PHETA1, TMEM151A, FAM110A, MON1A, TPGS1, USP25, RPL17, IL18R1, ASF1A, PHC2, RENBP, POLR2A, ZNF728, COPS7B, LRRC49, RASA3, VRK3, TRMT61A, ANKS1B, PARP2,
PLXNA4, IFT25, ACD, ANTXR2, TRBV20OR9-2, VSNL1, MSLN, CAPN11, BORCS5, FXYD1, DCLRE1C, ZNF446, FNBP4, SUSD1, TBL3, MAD1L1, LGALSL, ARHGAP21, IFIT1, ZNF577, PLP2, MFRP, COPS4, ETV5, PRAP1,
HSPH1, HCFC1R1, PCF11, HOXD10, ZNF599, WDR64, SOX21, NINL, CCDC83, OTUD4, DND1, GUCA1A, MED12L, SST, NFATC2IP, DAND5, CENPE, ACVRL1, DAP3, DGLUCY, STK35, PDPK1, VDAC2, ZFP91-CNTF, RNF39,
TOM1L2, RASA4B, ELN, HTR1E, RFTN1, BST2, TTI2, RSPH6A, SLC5A10, BTAF1, KRTAP10-6, RRAGA, PATL1, TAF7L, SLC6A17, PPIF, CTRL, EXO1, HHLA1, VMA21, USP20, F13A1, MARCHF10, SDHAF4, PRADC1,
GSTO2, CASZ1, HTRA3, TNFRSF9, AVPI1, RIOK2, MUC17, MASTL, RPP30, PCCB, CDC23, PSENEN, ANXA9, ZDHHC5, OSGEPL1, RAMP1, GBE1, ADH1B, GPR50, SPATA31E1, ZNF614, UBL3, UPB1, DNAJA3, MSMO1,
FAP, CWF19L2, IQSEC1, SLC51B, FANCI, DEFA4, CZIB, LCN2, FSTL1, FAM47E, CLEC17A, RAB3IL1, RALGPS2, AIF1, PPFIBP2, PBX1, PCSK6, DEFB112, GAK, CSF3, COLQ, AK7, EMC1, ATG16L2, RNF138,
AJAP1, ARHGEF40, HROB, GTF2A1, ZC3H15, HEMK1, CHRM3, KIT, COPB1, XK, NUDT19, TPH1, VRK2, SLC37A1, VAMP1, ANKRD53, DBF4, PIPOX, LRRC3B, LAMTOR2, KIF3B, NEURL3, BBS5, SEC11A, ELF4,
S100A12, ATOSB, TP63, PYM1, CDX2, NFIX, LMNA, LBHD2, DMD, CXXC5, SMARCAD1, TUT4, ANKRD60, PAPLN, SPAG1, C1orf198, GZMM, GPR142, TIPE3, LENEP, TRAJ7, MED18, YBX2, OSBPL10, SLC38A1,
PKIA, INTS1, ZBTB25, AEN, TPD52L2, SLC22A7, LSM14B, LYSMD4, ZNF611, DNAJC28, TSPYL1, RUMY2, MMP16, HECTD2, TBL1Y, ABCA7, PRDM10, SREBF2, ACYP2, BSG, FES, PAK4, PRR13, FMNL2, ITFG2,
OMG, MYCBP2, ZNG1F, MAP1LC3A, CNPY3, NYAP2, SOWAHC, MED22, KRAS, CLEC4E, CDAN1, DNM1, FABP12, AZGP1, DENND1B, MS4A4A, ID4, HEXIM1, CDK4, DBNDD1, XYLT2, FZD6, PIP4P2, LCAT, ZNF181,
SPRED1, TEKT2, CDHR4, HERC3, SNTN, SPACA1, FOXD1, WDR17, ADGRG5, CRTC1, MIEF2, RGS7BP, ERC1, ASTE1, IRF7, ANKRD17, GMPPA, POLK, RIGI, PGAM1, NABP1, KRTAP27-1, NKX3-1, ACCSL, BCL2L12,
KRTAP4-8, IGSF10, DNAJC8, LRRIQ4, GET3, IPO4, USP34, EFCAB11, ZNF44, C13orf42, TRAPPC14, FAM133A, ANKRD13D, PLCD3, BRD1, GLS, PIWIL2, RAB5B, KCNIP3, DTHD1, TM9SF2, SOWAHB, S100A6, PSMB8, KCNE4,
RETREG2, PAM, DNASE2B, CTNND2, IGBP1, KIAA1614, ZC2HC1A, CHTF8, HYOU1, YAE1, COG2, SLC16A9, FABP4, TRPC5, RTN4R, PPRC1, EXOC3L2, NIBAN1, GPX5, IL33R, ZNF706, PLAT, DIAPH1, MTMR11, ARHGDIG,
DNAAF4, CANX, RTL9, FMNL1, COQ10A, TMX3, CD96, CDH7, SULF1, WNT16, ABCD2, GGN, ZBED2, SIGLEC15, NTS, CHRM4, SOX10, NEK11, PIGV, LYLDT1, SLC44A3, REEP6, GALNT9, FAM89A, TMOD4,
EVA1A, CENPVL3, FUCA1, RALGAPA1, ST6GALNAC6, AFG2B, RBPJL, H2AC18, GNA13, ZNF358, PEX11G, NECAB3, LAX1, NFATC2, TMCO2, EEF2KMT, UPK2, SUCLG1, CLCA2, PCDH10, SPIC, VSTM2A, MRPL21, JKAMP, OR5D18,
C18orf32, PDLIM2, CPA1, ZSCAN18, RRS1, TBXA2R, HDLBP, CCNK, ZNF366, SLC22A15, ROR2, LOX, ICAM4, GRIN1, SLC39A13, NUP107, PRTG, TJP3, SRMS, SETD2, SHBG, CPSF1, LUZP2, CPD, PSEN2,
SLC48A1, CIMIP7, GRN, FAIM, NBPF1, TMCO4, KARS1, DKK3, HSP90AA1, BCAS2, BAG1, SPATA2, TMEM35B, NALCN, PSMC1, SEC14L2, PIK3AP1, SCML2, ANO6, TRUB2, OXCT2, SLC6A3, ZMYM5, GIGYF1, DOC2B,
RPL26, SMC4, LCN6, CCDC77, FAM20B, NAP1L3, FOXD3, AK8, AURKAIP1, RGS2, SOX2, RNASE8, DPY19L4, GARIN1B, SNX17, TMA7, COL1A1, PAK5, ZNF750, INAFM2, REPS1, HPF1, ANKRD1, MYOZ2, NOL4L,
ALKBH1, CENPN, ESCO2, KRTAP10-1, C1GALT1, CFAP126, HNRNPM, APAF1, CRLF3, TREML4, ARPP19, SCD5, ELK4, CABLES2, TEAD4, VTA1, GKAP1, HHATL, CDA, ILF2, HSF2BP, RHPN2, CCDC159, ATG9B, FOXH1,
E2F7, KLRC4-KLRK1, LTV1, TBC1D4, ASXL2, NPNT, TFDP3, PIGP, EXT1, KIRREL2, TUBB1, RMP64, DAP, PALM, COG6, NEFM, SOX11, NOP2, CYP39A1, EIF4E2, MAP1LC3C, COBLL1, WNT8A, TMEM128, RPS27,
MLLT3, CDK10, RAP1GAP, CHRDL1, H3-3A, C4BPA, RTBDN, PPP1R10, LIN52, RCC1, SLIT3, TMEM37, FRY, MRPS9, FAM86B1, TNFSF11, C1orf116, BTN1A1, ICAM2, BAIAP2, LMAN1, SPATA12, NGLY1, NXT2, KRT79,
HSPA9, SCLT1, TACO1, OCSTAMP, CC2D1A, AAR2, KMT2D, THTPA, EIF4H, ZXDC, FREY1, TMEM190, TOMM70, EPCAM, CNNM2, KIF6, APTX, PDP2, XPO1, PCDHGA10, KRABD3, SPRY1, SERPINB5, SLC22A16, IKZF2,
NCKIPSD, HNRNPU, RNPS1, EFCAB6, AMPD1, F3, MDH1, FRAT2, UBE2G1, HSH2D, FRMD8, DNAJC12, TMEM175, FBXL5, TWIST1, OR52B6, NOX4, TM6SF1, MTX1, TFEC, BCKDK, IGHM, ZNF134, MEGF8, ICAM5,
USP33, DEFB124, NDUFB6, CYP4A11, SHOX, ZNFX1, NDOR1, CHDH, S100A8, CD22, GGNBP2, RSPO1, CERS6, CLIC1, COPB2, PHF19, COA1, PGBD3, ATP6V1A, ARMC8, PRSS36, RNASE11, ST6GALNAC4, OR51T1, ARRB2,
THAP10, LIN28B, LRIG1, DTD1, BDH1, GMPR2, IDI1, SUPT3H, FBN3, TFR2, BHLHE23, ARL15, SLC18A1, MPHOSPH10, STXBP5, CDH24, CHAC1, PNMA8A, CXCL10, ZDHHC24, CABP5, MRPS23, ORC5, NEXN, TOP6BL,
KRTAP21-3, KCNJ11, CTF1, NAA50, MS4A6E, EIF2B1, CFAP74, MBOAT4, FAM163A, PTAR1, USP5, SHARPIN, OR14A2, TIMM8B, MYL6, ATP2C1, TEX35, TMEM256, C19orf47, ZNF589, YIPF4, CNBD1, CLCNKA, BLM, SLC6A7,
IGLV3-27, MPG, ALKAL1, ASB2, MCCC1, LMBR1L, CAPN8, MAGI1, PDZK1, ZNF232, TRDJ4, COMMD3-BMI1, ASAH2B, ELOVL3, MAK16, PLCB3, THOC1, TPSG1, PLD6, ARHGEF2, CPEB2, ARHGAP8, UNC5CL, HOXB2, GOLM1,
HYAL4, HSPBAP1, MSANTD2, SULT1B1, ULBP1, IL34, CENPI, TRIR, NUAK2, SPAG17, MAPK11, PSTK, FAM24A, ZNF70, SLC25A21, STPG3, FAM111B, TLE4, TIGD5, ZNF595, MTNR1B, RUBCN, TMPRSS2, TBX1, SNX24,
PDE12, BPIFB1, PRP4K, UBE2L5, SCARA5, MAP2K2, MRPL53, CPNE5, TAF4B, GLUD2, CRB2, DEGS1, PPM1B, ERBB4, ADAT3, TULP3, SLF2, MARCHF7, MYBL2, RAP1A, AP4E1, MAP2K6, PPP1R1B, KCNIP2, SLC34A2,
ASCL4, ZNRF1, SMC6, DNMT1, BRD3, HOXB5, ZNF445, SFT2D1, MYO18A, RUNX1, ABHD15, RBSN, ARL9, DPEP3, ATXN7L3B, HEXB, SRPK2, BTBD9, RPL28, ARMC2, MAGED1, USP14, CAVIN3, C8orf48, MMEL1,
PIP5K1A, BEND7, C8G, PPA2, CSNK1E, NME3, PLA2G6, POLE4, STON1, PSD4, CLDN2, IFT22, STX6, CDC42EP3, CCL17, ZNF669, TRIP6, ATXN3, SAMD13, B4GALT7, IL5RA, SSR1, KLF14, ZNF334, KLHL7,
TEN1, PHYHIPL, DNAJC21, DUXB, SPRY3, CRIPAK, GMFG, IRF2BP2, CEPT1, CEP68, CWC15, ZNF789, MUC4, KCTD2, LOC102724594, ZNF592, NAALADL1, GPAT3, DLD, NIP7, RAB6A, TIGD7, GHRHR, MTCH1, CYYR1,
HMGCS1, GTPBP6, NKAIN4, CNGB3, IGKV2D-30, PJVK, ZBTB38, RP2, GATD1, SUPT4H1, CTSS, S1PR5, HTR1F, RECQL4, TRRAP, PEX26, TRMU, ARF5, ACSM5, NAV1, THAP8, TNFRSF1A, ALPG, C2orf78, UBE2E2,
COX10, CD93, WFIKKN1, ATXN1, PRUNE1, ITGA6, MAP3K11, FAM53A, FLAD1, DCAF8L2, DCP1A, PGM5, C1QTNF5, RASA1, SECTM1, ZCCHC14, NCOA3, SNX8, SFMBT2, NSG1, WFDC13, NDUFV3, PRR7, PARPBP, PRL,
OR8U3, ZNF555, BRSK1, PA2G4, HIP1, CARS1, ATF1, PLEKHS1, DRC8, NR4A1, EIF5A, GORASP2, CYP4F22, MUC3A, BIRC3, EXOSC1, ABCA4, NOVA2, PPIP5K2, SYNPO2, TRBJ2-2, FAM20A, TFRC, MEA1, ESD,
COL9A2, MLANA, DAAM1, NOG, LRRC47, PCNX2, CTDSP1, SLC22A4, ITGB4, VSIG10L2, TRIM16L, DENND11, NAE1, RAB27B, BMPR1A, TRAV14DV4, PLSCR2, COL23A1, IMPDH1, GTPBP8, LTF, NDUFA11, CDC50B, SYSRN, CES2,
OOSP3, ZNF75D, TLR8, OXSM, SHISA7, RHOU, CDH22, IL13RA1, C2orf92, SP6, ABHD17B, TRAPPC1, SCARF1, AKAP8L, RIN1, CITED1, FAR1, RNASEH2B, CNDP1, CCL4L1, GJB2, DHX8, GPALPP1, SERAC1, LHX5,
NDUFB1, PRKD1, LEFTY2, GRAMD1B, FANCL, SLC66A1, SULF2, FKBP14, CKAP2L, TSPEAR, PIK3C2B, BOLA1, P2RY6, CKS2, EDA, NFKBID, CILP, ARSK, ZSCAN10, C1QTNF3, ITGA4, ZNF799, VAV1, VSIG8, GAB2,
KRT39, TMEM120B, CCDC13, SUPT16H, CDK11B, FSTL5, TRADD, ZNF66, TBC1D9B, NOSIP, BMP7, CHAMP1, HSD3B1, BLTP1, ATG5, ARID4B, ZNF324, DCTN1, IFT38, SNAPC2, FAM91A1, ZNG1C, CCL27, ERG, VCF1,
LRRC56, NBAS, FLYWCH1, TCEAL1, DIDO1, SLC35D4, JAKMIP2, IBSP, CARD14, PCLAF, LIN7B, CEBPA, FBXL4, RBM34, DACT2, DNAI4, SLC15A3, ATP2B3, ZNF257, MROH5, OR1L6, B4GALNT2, TRAJ3, HNRNPK, KLHL14,
SHD, ZNF723, IL36R, TRAV5, SERINC1, MAFA, THAP6, PPP3CA, RETREG1, PPID, SAT2, FTSJ1, MLH1, SBDS, TCP1, PPL, ITGB3, ANKS3, RPL23A, TINAGL1, MDGA2, BEST2, FAM229A, DYNC1LI2, PCGF6,
DEAF1, TNP2, FAM131B, ISY1, SPAG7, EIF2S3B, RAPGEF1, IL19, UBALD2, ZNF606, MRPS12, MAGEA1, CCER1, RCCD1, ARPIN-AP3S2, TMEM203, ZSWIM3, MOCS2, HOXC13, FAM169A, AXIN1, ZNF790, PSKH1, LCA5L, KRT9,
HAX1, STAG3, PPT1, OR5D3, CDKN2A, CCDC12, SGMS2, OR51B2, MT-CO2, ANTXR1, SPRY2, SLC22A31, TENM4, BICD1, ODF1, PSPH, ABCD4, ZNF296, CADM3, KCNS3, USP53, TMEM212, GEN1, ERCC3, ALDH8A1,
XCL1, MDK, ANP32E, TUBA1C, SPMIP2, HSPB1, JRK, TDP1, TMCC2, TOP2A, ABRAXAS1, BANF2, SH3TC2, NT5C2, HSD17B3, ORAI1, TYW1B, TRAK2, PLEKHA7, ATAD3A, SMIM5, KLK15, PYGL, AGPAT4, TRAJ54,
TRAPPC6B, CHST3, POU4F1, KCNMB2, MAP3K20, ESPN, ELP1, CCM2L, MSH6, PRCP, RNASE6, DNASE1L2, EFCAB12, ENPEP, SIKE1, RGS11, FA2H, CLEC4G, YARS1, CD300C, NODAL, SRCIN1, CDKN2C, TRBV3-1, EDARADD,
RAD23A, POM121, CHI3L1, NUGGC, FNDC1, FBXO4, FUT1, DLX1, GTF2F1, PTAFR, TMPRSS5, LANCL2, NBN, C1orf35, KCNRG, APLN, NECAP1, GMIP, LRRC20, ZNF350, NUP50, RRP12, L2HGDH, IGHD3-3, F2RL1,
GABRA4, COQ4, CENPA, BTF3L4, ATF7-NPFF, P3R3URF-PIK3R3, KCTD3, H2AJ, GRM3, RNF214, PCDHGA3, SIAE, TICAM1, SLC23A1, ABTB1, PNPLA2, ZCWPW2, AEBP1, ZNF461, GABARAPL2, TEX54, YJU2, CLDN1, HSF1, MPZL3,
EVI2A, STMN3, DNM3, TRAPPC12, RYR2, KCNIP1, SRSF5, PPP1R35, SLC35F6, DEGS2, OGFR, ARHGAP25, PPARD, IL6ST, KLK5, DYNAP, TACSTD2, CSNK1D, CCR3, GLA, IGHV3-35, PPP1R3B, SEC61B, SOX13, NDC80,
ABCG4, IRF2BPL, STK24, MAPKAPK5, TRGV3, CCL24, ZNF700, RBP5, MS4A2, FOXB2, COG7, STAR, CDC6, DNMT3L, DYNC1I1, HLA-DRB5, DCXR, GUCA2B, PLD5, ZBTB6, N4BP2L1, PRELID2, VWA5B1, MRLN, LAG3,
SLC2A3, POC1A, DDX1, KIR2DL4, EEF1AKMT4-ECE2, HGSNAT, GTF3C1, PCIF1, SLMAP, PEX39, LRRC41, XKR8, TEKT3, ARHGAP22, GPHRA, GLP2R, MUC15, WNT5B, CATSPER4, INTS13, TMPRSS4, INTU, RANBP2, XDH, SNAI3
